Organism: Mus musculus
Source: miEAA, miRTarBase mature

microRNAs (2):
- mmu-miR-7b-5p
- mmu-miR-9-5p

microRNA set: Eef1d
